Organism: Homo sapiens
Source: SMPDB, Enrichment Map gene sets

Genes (8):
GNAQ, GNB1, GNG2, HRH1, ITPR1, NFKB1, PLCB1, PRKCB

Pathway: Fenethazine H1-Antihistamine Action
Identifier: SMP0059707
